Organism: Mus musculus
Source: MSigDB 2026.2.Mm, Mammalian Phenotype Ontology

Members (17):
- Abcc9 (ATP-binding cassette, sub-family C member 9)
- Ano5 (anoctamin 5)
- Atp2a1 (ATPase, Ca++ transporting, cardiac muscle, fast twitch 1)
- Comp (cartilage oligomeric matrix protein)
- Dmd (dystrophin, muscular dystrophy)
- Eif4h (eukaryotic translation initiation factor 4H)
- Kcnj11 (potassium inwardly rectifying channel, subfamily J, member 11)
- Mb (myoglobin)
- Mecp2 (methyl CpG binding protein 2)
- Mtmr14 (myotubularin related protein 14)
- Musk (muscle, skeletal, receptor tyrosine kinase)
- Nos1 (nitric oxide synthase 1, neuronal)
- Orai1 (ORAI calcium release-activated calcium modulator 1)
- Ppargc1a (peroxisome proliferative activated receptor, gamma, coactivator 1 alpha)
- Scn4a (sodium channel, voltage-gated, type IV, alpha)
- Slc2a4 (solute carrier family 2 (facilitated glucose transporter), member 4)
- Synm (synemin, intermediate filament protein)

Gene list: MP_INCREASED_MUSCLE_FATIGABILITY
increased muscle exhaustion or increased susceptibility to muscle exhaustion
Exact source: MP:0003646
